Organism: Homo sapiens
Source: Harmonizome dataset GEO Signatures of Differentially Expressed Genes for Diseases
Set type: disease perturbation
Association: gene-disease associations by differential expression of gene following disease perturbation
Measurement: gene expression by microarray

Increased expression (300):
GAB4 PCDHGC5 SPMAP2 LINC00221 OR2B3 ISX LOC284240 RLN3 DEFB123 MTNR1B LOC285627 CHRM4 PCSK9 PPBPP2 OR6A2 ZNF865 REG1B OMP ADRA1B TGM7 LOC255654 R3HDML OR10J1 NCR3 FOXR1
DELEC1 LMX1A MGC15705 KCNK4 HTR3B PEX5L-AS2 NANOS2 LOC152274 GUCA2B PCDHGB8P CCL24 OR5G1P USP26 IL17F EPN2-IT1 TREML4 LOC100131763 KCNJ9 C11orf40 CSH1 LOC284798 COMMD9 CYP2C18 CYP11B1 GALR2
UGT1A KCNG2 GLTPD2 RXFP2 HRC LOC340357 TIMD4 CABP5 TOP1P2 KRTAP1-3 FBXL6 ASB10 TEKT5 TLL2 KRTAP9-8 CIMAP1C PAX1 PWRN1 RXRG LOC139061 HAL LOC100131508 PLA2G2E GC LOC100996549
KRT36 LINC00620 SYCN SLC32A1 FN3K MAGEC3 CNGA3 SOX21-AS1 TRIM42 CYP3A43 LOC646484 ANTXRL LOC100506860 HTR2C LOC100131939 OR6B1 LOC100996624 PRDM10-DT CCR4 CADPS CSNK1G2-AS1 LINC00543 TRIM60 C9 PPY
LINC01551 TREX2 JAKMIP2-AS1 PNPLA5 GIP BTBD16 FETUB GPR17 SLC17A3 IL36B PYY TTTY10 TAF7L CHP2 GUCY2F SPAG11B TSPEAR-AS2 GUCA1C IL9 TTC29 AGBL1 NR0B2 ALOXE3 LOC643659 LHX5
RAPSN LOC284263 CCDC177 LOC100507534 PCARE LOC100129476 NPBWR2 ZC3H12D LOC152286 KRTAP10-12 TRAV12-2 GLI4 LOC729324 LOC100505817 TMEM247 LOC157740 DAZ2 LRFN2 IL4 ANKFN1 LOC100507316 DGCR7 GPR61 LIM2 SYN3
TMPRSS12 INSL5 PROX2 KRTAP2-2 OIT3 KRT33B PSG11 GNRHR MYH13 CHRNA4 LOC100506357 OR1G1 MOBP LOC643711 OR2J3 PGBDF PPP3R2 DEFB119 LOC283745 RPL6P17 CCDC54 BRS3 SNX20 UPK2 NKX6-2
CFAP74 SLC30A10 TRIML1 SLC26A1 H4C7 SERPINB10 CFAP65 LYPD4 TCL6 FOXN3-AS2 GABRA1 LOC100506207 LINC00559 SLC28A2 LUZP4 LOC440570 LOC100288181 TTC41P FAM47A GABRA6 FAM170A LRRC30 SP7 PTCHD4 DAZ3
HDHD5-AS1 ABHD12B ALPP TMPRSS11B UNC93A TLE6 CSH2 ABCG4 FLJ36840 CRYBA4 DRD3 KEL KRT72 GYPB NPC1L1 VIPR2 SLC22A11 CA10 NKX1-1 TAS2R40 LOC285500 SPINK7 GAP43 PGP BPIFB4
LINC00641 PCDHA2 CSRP3 NKAIN3 TRBV27 LOC729296 TOR1AIP2 LOC100506286 LINC00242 OR4D1 RGL4 LOC285778 LOC644852 FBXL21P AARSD1 GADL1 TBX20 PSG2 ADGRE1 SERPIND1 KIF2B GAFA3 SH3RF3-AS1 PRNT PHKA1-AS1
POPDC1-AS1 FLJ35816 FOXE3 BLZF1 SRD5A3-AS1 PCDHAC2 SELENOI CHRM3-AS2 MKNK1-AS1 OTC C9orf57 OR51E2 CHRNA10 OR13C4 SCRT1 KRT71 OR1D4 MDGA2 NRAP ABCB11 FAM167A-AS1 LOC100506379 LINC00645 LINC00309 CIMAP2
CCNB2 PAQR9 LOC284648 OR6W1P C9orf43 SLC22A9 TPSG1 LZTS1-AS1 DPY19L1P1 LOC339978 LOC283516 BNC1 DPY19L2P3 COX7B2 HRG LBX1 GJD3 SLC22A13 CDH16 ADGRA1 APOA5 KCNK13 HOXA11-AS BPY2 VSX1

Decreased expression (300):
KCNJ16, CCDC63, CAPN11, IGSF10, RASL11A, CD300LG, VEGFD, COL17A1, TNXB, UGT2B7, SLC7A3, FREM1, IGF2BP1, PPY2P, OTOP2, DACT3, CADM3, DNAJC18, DSC1, MYH11, MEOX2, ADAMTS9-AS2, CABS1, SCN2B, KCNE1,
LOC100505685, KLHL29, H1-7, MYL7, WFIKKN1, CECR9, GPR88, TRMT9B, SAMD5, ATXN7L2, GRIN1, LAMC3, CLDN19, DNAJB8, SCARA5, CAVIN2, ABCA9, DBH, LOC400541, LOC100506235, UNC5C, ADAMTSL5, MYO16, FGF16, COL6A6,
SLC7A14, FXYD1, OXTR, LOC100129935, OR10A4, NRG1, RUNX1T1, ALDH1A2, SNCA, BEND5, OR11A1, DIO3OS, GRIK5, FAM43B, CORO2B, GSN, RBMS3, KIAA1656, FGF1, C9orf50, TSHZ2, AMOT, GJC2, C1QTNF4, SLIT3,
LOC100505912, ABCA8, NAP1L2, TMEM130, ST8SIA2, FLJ41170, EGFLAM-AS4, PDE7B, PROZ, NTF4, NEUROG1, LOC284112, ANPEP, MRPS11P1, PKHD1, ANKRD53, PGLYRP1, PDGFRA, EFCAB6, PGM5, NDST3, EVX1, LOC100506388, SVEP1, CRX,
LHX1, INMT, LOC339298, LMAN1L, ESRRB, FAM182A, DSCR4, SFMBT2, MAB21L1, EGFLAM-AS2, HMGCLL1, CLEC4G, ADAMTS8, PTPN21, KCTD19, CYP1B1-AS1, PARS2, FHL5, FEZ2, PPIEL, SH3RF2, GSG1, STARD8, DKK3, KRT76,
GPIHBP1, SLC5A9, HAS3, TRABD2B, TAS1R2, KYAT1, ZNF385D, FAS-AS1, PLPPR1, CNGB1, SLC34A1, XAGE3, AK5, LRRN4CL, EPHA7, CSRNP3, ARMCX4, DCLK3, NPR1, FBP2, GPC3, CLDN5, OR5E1P, RHOJ, ANP32CP,
MAMDC2, TESC, DCT, GSG1L, SEMA5A, CIROZ, GARIN6, MGARP, ARL4D, EDA, IQCN, SNORA17B, PRX, ACSM2B, SCN4B, P3H2, F10, PIGV, TRIOBP, ABCA6, ALPL, TPM2, MMRN2, TEX28, CACNA1G,
FAM86B3P, LOC100131662, LRRTM2, LOC255177, MEG3, PHYHIP, LOC100130232, ZBTB16, EVC2, MAGEB3, ZFP2, DKFZP564H213, MYL2, GRAMD2B, CHL1, BTNL9, GPR42, DDO, KCNIP2, KRTAP3-3, LOC219690, SYN2, LIMS2, A4GNT, HIC1,
ARHGEF40, ZIC5, XKR6, LZTS1, LUZP2, LOC100128727, SIK2, STX1B, SLC26A3, TRIM54, ZNRF4, ARHGAP26, MS4A6E, SMG7-AS1, MOCS1, LOC100129455, SERPINB13, TSSK6, TACR3, TPT1, FREY1, PDE2A, SMR3A, ANGPTL1, RPL13,
LOC100129034, FAM181A, CALHM3, ANKFY1, LINC00635, CACNG5, MME, FBXW8, KIF19, CRYBB3, RPS9, SOBP, MAPK4, TRHDE-AS1, EIF3F, SHH, DIRAS3, TCEAL7, BEST3, HYMAI, HOXA-AS2, LOC285740, NLRP12, KY, LTBP4,
PEBP4, GRM1, GPD1, S100Z, CASD1, SLC7A10, ZNF334, EVC, MIR205HG, CPA5, TMEM59L, RING1, SPATA6L, ROBO3, LOC100134368, KRT73, PSMD5, ARID5B, ALDH7A1, MRAP, C2orf80, NAALAD2, WDR27, DMRT2, RELN,
TRPC4, SGCA, KCNIP3, SH2D7, NRG2, TRIM63, ADAM33, PEAR1, DST, TRIML2, CAPN1, MAG, RBMY2FP, MYH1, C14orf180, MOGAT1, APOH, KCNH6, LOC100507513, NRG1-IT1, GFRA4, PDE1C, SLC25A27, DGCR5, MYCT1

Gene list: Breast Cancer_Mammary Gland Tissue_GSE3744
Study: GSE3744
Link: http://www.ncbi.nlm.nih.gov/geo/query/acc.cgi?acc=GSE3744
